Structure: posterior pro-rhombomere floor plate
Species: Mus musculus
Database: Alliance of Genome Resources curated wild-type expression
Identifier: EMAPA:16158
Parent terms: part of posterior pro-rhombomere
Aspect: anatomical structure

Genes expressed here (1):
- Lefty1 (left right determination factor 1): (TS12, RNA in situ) PMID:11311163
